Set: POU2F1 35413990 ChIP-Seq Human ARposCRProstateCancer
Species: Homo sapiens
Database: Enrichr library ChEA 2022
Study: PMID:35413990
Set type: target genes near binding peaks of a transcription factor in ChIP experiments
Resource: https://maayanlab.cloud/chea3/

Genes (732):
MYC, MSANTD3, KCMF1, ING1, PKM, CISD2, IFRD1, TMEM230, ZNF721, MCF2L2, CFAP36, VPS4A, TENT5A, CNOT12, FAM229B, LRCH4, CNPPD1, LAMA3, WIPI1, GON4L, ZBTB5, CCDC191, FEZ1, OSBPL2, ZNF222,
ARTN, KPNA5, METTL16, TEF, PEX11B, FOXD2, EGLN1, LAMTOR5, TSPAN13, UBA1, HNRNPC, ACOT12, UBE2Q2, LRIG2, SMAP2, COCH, ARID1A, AP2B1, TXNRD1, ZNF768, LENG9, HS3ST1, TYRO3, DRC10, STARD13,
CATSPERB, PHLDB2, DMTF1, PPP2R5C, VAMP4, H3C10, DNAJB4, KLHL4, SPRED1, SLC10A6, FOXA1, METTL17, TRPM7, YLPM1, ZNF181, INTS6L, IKZF2, H2BC4, ABTB2, CAV1, ACOT13, ENAH, STX12, ACIN1, PRDM1,
EPN2, PDE4B, COASY, ZC3H7A, KLF5, MORN5, TCP11L1, COL7A1, SCD, CD82, DENND2B, CPA4, H4C3, SP1, DPM2, NFKBIA, PLA2G4E, STX1A, BABAM1, INF2, SEPTIN10, ZNF652, ANKRD17, H2AC12, TMEM182,
FSBP, MOV10, TESK2, HNF1B, G6PC3, ABCD3, GPR65, EPM2A, RPS19, KANSL1L, NCKAP5, TIMM10, CCDC190, MED15, PHF12, MET, RPS3A, TPR, SDHAF3, BANP, PAM, CS, H2AC15, DZANK1, TPMT,
ARPC5, HEXIM1, ZSCAN31, DNAJC17, SP2, SH3GL3, PARP2, RALY, PTPRM, TMEM33, SINHCAF, BTBD3, COL21A1, PRCC, ERCC1, VGLL4, RBMXL2, ST7, GSTA4, SLC35A3, LSM5, SPAST, MTMR14, RUVBL2, SFR1,
HBB, DIXDC1, CHSY1, SLC16A1, ID2, SLC25A45, KRTAP4-9, POLR1A, DENND2A, ZHX2, ANKRD1, PHLPP1, H3C6, LENG1, COL4A6, CDC5L, NFIA, ATP2C1, TLE4, FOXN1, USF2, TUT1, RHOBTB3, CCDC80, SLC14A1,
ALKBH6, TEX19, COL25A1, GRWD1, RPL14, PHIP, H2AC4, BRCA1, POGLUT3, PRRC2C, CP, IRGM, TIPIN, BTBD10, MARCHF7, DNAJC12, CEMIP2, CBFA2T3, ADNP, TMT1A, CCDC107, LOX, KLF17, SLC9A4, SEC31A,
LIPG, FBXL5, VIRMA, TEX2, RRAS2, CIDEA, ETS1, CHI3L2, TYW2, ZNF691, FCHO1, CPLANE1, PLXNB1, EFHD1, EPC1, MEIOC, ZNF749, MLEC, CENPA, ZBED2, NUBPL, IRF3, DHRS11, ZNF33B, BCL2L15,
GRIP1, CCDC142, CLIC1, ZSCAN30, HMGB3, ENTPD4, KRTAP2-4, CDV3, H2AC6, RPL41, XPO7, ZMIZ2, SELL, H2AC7, H2BC5, PKNOX1, ST6GAL1, E2F3, TMEM101, AHCY, ACADM, ZC3H8, CLCN3, HS3ST3B1, MFGE8,
UBXN7, APOBEC3D, DIAPH1, ZCCHC24, SEC16B, NAB1, SERTAD1, PPA1, PANK4, TSEN15, DNMBP, HHIPL2, AFG3L2, DYNC1I2, CREBRF, CYTIP, CAMLG, RBMS3, APMAP, NEU3, AHCYL1, MED16, DMXL2, NADK2, CENPE,
THOC1, KPNA6, RRAS, PER2, EFCAB5, KPNA4, H2AC11, ANP32E, ZMYND15, H2BC14, SMCR8, ERCC4, SNED1, RHOF, KIAA0319, NUCB2, DPY19L3, SMAD2, TMEM259, TRERF1, FUT8, EOGT, NAIF1, RPRD2, TMEM109,
HMGCS2, MSANTD2, FZD8, MMACHC, GAS2, MDFIC, FAF1, DHDDS, CXCR4, H4C8, PRICKLE1, TAF10, ITPR2, ZNF639, SLC4A5, TEAD4, ADD1, GRK6, RBM47, ARNT, EFCAB12, TMEM263, RAD54B, H2AJ, MRPL1,
ZFAND3, NIPSNAP3A, CNTN1, WARS2, HIF1AN, TCEAL2, SAV1, MYLK, ELL, STAG1, ZNF197, ACTRT3, ZNF575, CASP1, EGLN2, SLCO4A1, STAT3, DCDC2, FER, TM2D1, TPGS1, BLCAP, ARRDC3, ZNF428, EFCAB7,
GNA14, PPFIBP1, RPS26, YTHDC1, WDR55, RPS13, SLC16A5, ZNF552, KRTAP4-8, RAD18, OTUB2, UPB1, TUT7, OR1J1, ETV1, ZNF839, SHROOM3, ATM, FAM217B, PLEKHG2, ZNF385A, PDE7B, MPDZ, RSL24D1, JAG1,
DCUN1D5, PDE6B, COBLL1, ABHD10, H3-3B, ERCC2, HSPA12A, VEPH1, ZBTB2, SMCO1, YJU2, SEMA3A, INTS14, SREBF2, EXTL1, RUFY2, GYS1, SPATA13, ELAC2, TOMM40, SYNCRIP, ARL5A, TMEM218, RAB5B, TBC1D31,
SEMA3E, H2AC8, ABLIM1, PTPRG, TAAR2, C3AR1, TNFSF18, MID1, SH3BP4, SLC6A16, OCEL1, CACFD1, SIRT4, TGFB3, CSTF2T, DKK2, TEP1, RPS29, IL38, TSPAN10, NLRP10, PIM2, CD63, CPEB3, SLC1A5,
AKIRIN2, PKD1L2, KCNV2, LMAN2L, OPA3, FOXP1, INTS6, TMEM59, HSD17B8, HACE1, AR, TIMP4, MTA3, CENPM, SNX24, CPEB4, HERC6, SEMA4F, LRRC61, ATP1B2, GTF2IRD1, TPRG1, SLC60A2, ANKRD50, AFAP1L2,
RNF169, C2, PRDM10, ATXN1, PPIB, AFF1, H2AC21, DNAJC25, TFB1M, PJA2, RBM48, PRDX5, ANAPC16, PDE8A, NOTCH2NLA, PIPOX, TMEM237, PRKRIP1, TTI2, WDR74, LECT2, EML2, TAF15, SLBP, ORC4,
SLC6A15, KLHL5, MRPS23, COXFA4L2, DNAJC16, ETV5, RPS24, TTC19, LMO7, CCSER2, KDM7A, CAGE1, PRRC2A, H2AC19, METTL8, ZNF491, FAM53A, PTPRH, NADSYN1, ATG7, PSMB2, UBR1, GBF1, BEX3, OGG1,
SIRT7, KDM4C, MARS1, DST, TSPAN3, KDSR, GSDMB, CXCL3, QSER1, MAP2K4, TSSC4, GABPA, PLD6, HECTD1, AKAP8L, PAN2, ADCYAP1, KRTAP2-3, RYR2, ARL6IP5, LIN9, VRK3, FAM117A, CDKN2D, ARHGAP18,
PIK3AP1, TMPRSS11D, NUMA1, CEP350, RNF44, STIL, ANKRD36B, CLASP2, CUL4B, MAF, GRID2, BNIP1, CEP68, LEMD2, MKNK2, BFSP1, INPP4B, RPL21, ASPM, YY1AP1, CYP2J2, PANK1, FHIT, HTATSF1, H2AC16,
H2AC17, FBXO47, FN1, TP63, CYP39A1, ECSCR, SEMA3C, ALKBH5, TRIM2, WDCP, MAN2C1, SERPINB4, PNKP, RPL30, SRF, GPR22, CCDC90B, TOP3B, OLFML2A, MSH2, CEACAM5, PRR11, H1-2, ACTBL2, ZDHHC5,
IFI6, KLHL6, SGMS2, TCEA1, HMG20A, NAPG, STAP1, LRRC47, PSMC4, DIS3L2, ATF3, VAC14, FGF1, FRK, PSD4, H2BC18, STAT2, POLR2A, CTDSPL2, CLDN14, IFT70B, DLX1, GUF1, ACBD4, GABRR2,
TNS2, MICA, ZNF404, CALCOCO1, DDX10, LARGE1, TET2, MTMR6, COPS5, DHX15, SH3BGR, TPBG, BRD8, PRKCH, FHL2, EML3, ELF3, FMC1, ACTR10, TMEM126B, HDAC9, TMOD2, BCL2L1, TCF4, TSPYL2,
RNASE6, MRPL18, ZNF563, ENTPD1, SDCCAG8, CEP44, GSN, TRIM55, KTN1, KYNU, PRKRA, KRT84, COX14, NPHP4, ALDH1A1, CREB3L1, CDCA2, BRIP1, LCOR, GADD45A, CDC37L1, CEP85L, CDC42SE2, AKT2, ZCWPW1,
H2BC21, GADD45B, ATF7IP, LRRC20, PPP1CB, RNF40, SESN3, CDKL1, LMNA, RASSF9, FAM111A, ANXA2, ADAD1, OAZ2, SIAE, ZMYM1, RUNX1, COL12A1, ZSCAN25, TEDC1, PHF20L1, VRK2, ING3, LDHA, LIN52,
TXNIP, ZNF775, RAD51B, CEP192, EEA1, ATP6V1G3, H2BC12, PDE7A, GPATCH11, MRPS18A, DOK6, FAM219A, RAB13, ALKBH8, CD8A, CDC23, GTPBP1, STXBP5, CFAP43, ABHD6, LGR4, LMNTD1, SOS1, PTAR1, ZNF331,
KATNAL2, CBX5, CRYZL1, IFT56, SNTB2, TP53BP1, JAG2, INAFM1, SIRT2, PPFIA1, LNPK, UBE2S, DUSP6, CDH19, RUNX2, NINL, HNRNPK, CEP128, FNBP4, ERP29, CWC22, MB, PFKFB2, H2BC6, APOLD1,
DGKD, EPB41L4A, GCG, DOCK9, SPATA7, NOL8, RELT
